Organism: Saccharomyces cerevisiae
Source: YeastEnrichr library GO Biological Process 2018
Set type: genes annotated to a Gene Ontology biological process

Genes (10):
- SDS3 (Sds3p)
- DEP1 (Rpd3L histone deacetylase complex subunit DEP1)
- NAT4 (N-terminal L-serine N(alpha)-acetyltransferase NatD)
- CTI6 (Cti6p)
- PHO23 (Pho23p)
- SAP30 (Sap30p)
- RPD3 (histone deacetylase RPD3)
- ESS1 (peptidylprolyl isomerase ESS1)
- SIN3 (transcriptional regulator SIN3)
- RXT2 (Rxt2p)

Gene list: regulation of chromatin silencing at rDNA (GO:0061187)
